Organism: Homo sapiens
Source: Enrichr library BioPlex 2017
Set type: proteins that physically interact with the named protein or belong to its complex
Resource: http://bioplex.hms.harvard.edu/

Genes (14):
CCDC68 FNTB WASF3 TMA16 RNF166 CCDC33 FAM167A IKBKG FBXL5 TCP10L ESAM GOPC COG6 MAP7D2

Set: CENPF
